# Anxiety disorder

Organism: Homo sapiens
Source: Enrichr library Jensen DISEASES
Set type: genes associated with a disease
Resource: http://diseases.jensenlab.org/

Genes (22):
AMY1A, AMY1B, AMY1C, CCAR1, CGAS, DCXR, DRD2, EP300, GATA3, HTR1A, HTR3A, LTBP3, MAOA, NPS, OXT, OXTR, POMC, PRL, TAC1, TPH2, TSPO, WASF1
